PHAGOCYTE
Homo sapiens, Enrichr library TISSUES Curated 2025

Set type: genes or proteins expressed in a tissue or cell type
Resource: https://tissues.jensenlab.org/Search

Genes (102):
VNN2, LITAF, CXCL11, MT1H, ATP10D, PRTN3, FPR2, CCR3, SIRPA, CXCL3, PLBD1, PRCC, LILRB4, TNIP3, SNAP23, ARHGDIA, FCAR, PARG, NFKBIL1, ZNF785, TLR4, IFNAR2, CLEC17A, LY86, HCAR3,
LILRA6, VSTM1, CXCL8, CLIP1, TNFSF13B, CD164, CYSLTR1, SELPLG, LILRB2, PPBP, TNFRSF1A, MARK3, TAPBP, RAC2, CD300E, CD27, S100A8, PTK2B, CCL17, CD300LD, DCSTAMP, TXN2, ELANE, GCA, DUSP7,
SERPINB2, NFKBIZ, BANP, STX4, TREM1, ARIH1, CXCL1, TLR2, GPR171, OAS3, NFKBIA, CTSG, CCR1, CXCL5, MMP8, MMP9, SIRPB1, PDE4A, TFE3, SLC7A8, CCL23, PEAK3, S100A12, FBP1, CCL24,
RUNX1, CDC42, CLEC10A, BLTP1, SMAP2, LTC4S, CXCR4, C1QA, LY6E, HHEX, TOR2A, SIGLEC1, CXCL9, RUVBL1, IRF8, CCRL2, PIK3C2B, AZU1, C1QC, LCN2, IL1B, CEACAM1, OASL, SCO2, RC3H2,
ADAM17, EGFL7
